Organism: Candida albicans SC5314
Source: Gene Ontology annotations
Aspect: biological process
Evidence codes: IEA electronic annotation

Genes annotated directly (1):
- CAALFM_CR09100CA (pyridoxine 4-dehydrogenase): acts upstream of or within, IEA

GO term: pyridoxal biosynthetic process
The chemical reactions and pathways resulting in the formation of 3-hydroxy-5-(hydroxymethyl)-2-methyl-4-pyridinecarboxaldehyde, one of the vitamin B6 compounds.
Identifier: GO:0042821
Synonyms: pyridoxal anabolism; pyridoxal biosynthesis; pyridoxal formation; pyridoxal synthesis
Parent terms: is a pyridoxal metabolic process; is a vitamin B6 biosynthetic process; is a aldehyde biosynthetic process
